Organism: Homo sapiens
Source: Harmonizome dataset CTD Gene-Disease Associations
Set type: disease
Association: gene-disease associations by manual literature curation
Measurement: association by literature curation

Genes (13):
- ALDH5A1 (aldehyde dehydrogenase 5 family member A1)
- CPT2 (carnitine palmitoyltransferase 2)
- CYP3A4 (cytochrome P450 family 3 subfamily A member 4)
- CYP4A11 (cytochrome P450 family 4 subfamily A member 11)
- CAT (catalase)
- NOS2 (nitric oxide synthase 2)
- CASP3 (caspase 3)
- ABCB1 (ATP binding cassette subfamily B member 1)
- CYBA (cytochrome b-245 alpha chain)
- SPP1 (secreted phosphoprotein 1)
- TGFB1 (transforming growth factor beta 1)
- VCAM1 (vascular cell adhesion molecule 1)
- FGF21 (fibroblast growth factor 21)

Gene set: Brain Diseases, Metabolic
Link: http://ctdbase.org/detail.go?type=disease&acc=MESH:D001928
